Organism: Macaca mulatta
Source: Gene Ontology annotations
Aspect: biological process
Evidence codes: IEA electronic annotation

Genes annotated directly: involved in, IEA (8):
ACTN3, ARL2, CBFA2T3, IDE, NOP53, SHMT2, TRPV4, VCP

Further genes annotated to more specific terms (12):
TEFM, RHOA, PARK7, ABCD1, SIRT3, MACROH2A1, UQCC2, PINK1, MLXIPL, ISCU, ETFRF1, COXFA4L2

GO term: regulation of aerobic respiration
Any process that modulates the frequency, rate or extent of aerobic respiration.
Identifier: GO:1903715
Parent terms: is a regulation of cellular respiration
Regulates: regulates aerobic respiration
Child terms with annotated genes: regulation of oxidative phosphorylation (13); regulation of mitochondrial electron transport, NADH to ubiquinone (3)
